thiamine salvage
Drosophila melanogaster, Gene Ontology annotations

A process that generates thiamine (vitamin B1) from derivatives of it without de novo synthesis.

Identifier: GO:0036172
Parent terms: is a pyrimidine-containing compound salvage; is a thiamine biosynthetic process
Aspect: biological process
Evidence codes: IBA biological aspect of ancestor

Genes annotated directly (1):
- CG14721 (uncharacterized protein): involved in, IBA
